Organism: Mus musculus
Source: miEAA, GO Annotations indirect mature

microRNAs (2):
- mmu-miR-3082-3p
- mmu-miR-362-5p

microRNA set: iron import into the mitochondrion (GO:0048250)
